GO term: osmosensor activity
Species: Caenorhabditis elegans
Database: Gene Ontology annotations
Description: Sensing extracellular osmolarity to initiate a change in cell activity, and spanning the membrane of the cell.
Identifier: GO:0005034
Parent terms: is a transmembrane signaling receptor activity; is a molecular sensor activity
Aspect: molecular function
Evidence codes: IMP mutant phenotype

Genes annotated directly (1):
- osm-10 (Major sperm protein): enables, IMP PMID:10066248
